MAPK14 (Homo sapiens): relations recorded in curated interaction databases

MAPK14 interacts with ACTA1 (BioGRID) [PMID 14676314]; ADRB2 (BioGRID) [PMID 23798571]; ADSS2 (BioGRID) [PMID 22863883]; AHCY (IntAct) [PMID 28877994]; AIMP1 (HPRD) [PMID 9878398]; AKT1 (IntAct/BioGRID/HPRD) [PMID 11042204, 16888650, 16982329, 23397142, 28205554]; AMMECR1L (IntAct/BioGRID) [PMID 26186194, 28514442, 33961781]; ARHGAP9 (IntAct/BioGRID) [PMID 17284314]; ARL13B (IntAct/BioGRID) [PMID 26186194, 28514442, 33961781]; ARNT (BioGRID) [PMID 28205554]; ARRB1 (BioGRID) [PMID 16709866]; ATF2 (BIND/IntAct/BioGRID/HPRD) [PMID 7535770, 9155018, 9162092, 9235954, 9596579, 9753474 and 23 more]; ATF6 (BioGRID) [PMID 21131360]; ATG13 (BioGRID) [PMID 29196462]; ATG9A (IntAct) [PMID 19893488]; ATM (BioGRID) [PMID 12562765, 17172861]; BCAP31 (BioGRID) [PMID 36736316]; BCAR1 (IntAct/BioGRID) [PMID 26496610]; BCL2 (HPRD) [PMID 11495898]; BCL2L1 (BioGRID) [PMID 22617334]; BEX4 (BioGRID) [PMID 33961781]; BICD1 (BioGRID) [PMID 21988832]; BMI1 (BioGRID) [PMID 21675959]; BNIP5 (BioGRID) [PMID 33961781]; BTG2 (BioGRID) [PMID 15788397].
MAPK14 interacts with BTRC (BioGRID) [PMID 20797629, 23532963, 34703820]; CALM1 (BioGRID) [PMID 27421986]; CALM2 (BioGRID) [PMID 27421986]; CALM3 (BioGRID) [PMID 27421986]; CAMKK2 (IntAct/BioGRID) [PMID 20562859, 26186194, 28514442, 33961781]; CASP3 (BioGRID) [PMID 14970175]; CASP8 (BioGRID) [PMID 14970175]; CBL (BioGRID) [PMID 9434624, 19635790]; CCDC14 (IntAct/BioGRID) [PMID 20936779]; CCDC8 (IntAct/BioGRID) [PMID 23455922, 23602568, 26186194, 28514442, 33961781]; CCDC97 (IntAct/BioGRID) [PMID 20936779]; CCND2 (BioGRID) [PMID 28205554]; CCNF (BioGRID) [PMID 36114006]; CD4 (BioGRID) [PMID 20530479]; CDC25A (BioGRID) [PMID 12963847]; CDC25B (BIND/BioGRID/HPRD) [PMID 11333986, 15629715]; CDC25C (BioGRID/HPRD) [PMID 11333986, 28675297]; CDK13 (BioGRID) [PMID 22939629]; CDK4 (BioGRID) [PMID 28205554]; CDK5RAP3 (BioGRID) [PMID 21283629]; CDK6 (BioGRID) [PMID 28205554]; CDKN1A (BioGRID) [PMID 12058028]; CDKN2A (BioGRID) [PMID 28205554]; CDT1 (BioGRID) [PMID 21930785]; CDX2 (HPRD) [PMID 16027724].
MAPK14 interacts with CENPC (IntAct/BioGRID) [PMID 18230642, 18624398]; CENPV (HPRD) [PMID 11714725]; CEP164 (BioGRID) [PMID 21988832]; CIC (BioGRID) [PMID 29844126]; CIZ1 (IntAct/BioGRID) [PMID 26186194, 28514442, 33961781]; CNBP (IntAct/BioGRID) [PMID 23602568]; COL5A3 (BioGRID) [PMID 36736316]; COPS5 (IntAct/BioGRID) [PMID 18230642, 18624398]; CREB1 (BioGRID/HPRD) [PMID 11377386, 23532963]; CSNK1A1 (IntAct/BioGRID) [PMID 31980649]; CSNK1D (IntAct) [PMID 32814053]; CSNK1G2 (IntAct/BioGRID) [PMID 26186194, 28514442, 33961781]; CSNK2A1 (BioGRID) [PMID 10747897]; CSNK2A2 (HPRD) [PMID 10747897]; CSNK2B (BioGRID/HPRD) [PMID 10747897, 20797629]; CTTN (IntAct) [PMID 28877994]; CUL7 (IntAct/BioGRID) [PMID 23455922, 26186194, 28514442, 33961781]; DAB1 (BioGRID) [PMID 15110774]; DCAF1 (IntAct/BioGRID) [PMID 26496610]; DCTN4 (BioGRID) [PMID 36736316]; DCUN1D5 (IntAct/BioGRID) [PMID 26186194, 28514442, 33961781]; DDIT3 (BioGRID/HPRD) [PMID 8650547]; DLX6 (BioGRID) [PMID 33961781]; DUSP1 (IntAct/BioGRID/HPRD) [PMID 7535770, 11278799, 11359773, 20347885, 20936779, 25241761 and 3 more]; DUSP10 (BIND/IntAct/BioGRID/HPRD) [PMID 10391943, 11157753, 11359773, 20936779, 28675297].
MAPK14 interacts with DUSP16 (IntAct/BioGRID/HPRD) [PMID 11359773, 11489891, 20936779, 26186194, 27432908, 27880917 and 3 more]; DUSP2 (BioGRID/HPRD) [PMID 7535770, 27432908, 28675297]; DUSP22 (HPRD) [PMID 11346645]; DUSP4 (IntAct/BioGRID/HPRD) [PMID 11387337, 16038800, 27432908, 28675297]; DUSP6 (BioGRID) [PMID 11359773]; DUSP7 (IntAct/BioGRID/HPRD) [PMID 9788880, 26186194, 28514442, 33961781]; DUSP9 (IntAct/BioGRID/HPRD) [PMID 9596579, 11988087, 21908610, 23602568, 26186194, 27432908 and 6 more]; DYRK1B (BioGRID/HPRD) [PMID 10910078]; EEA1 (HPRD) [PMID 16138080]; EEF1A1 (IntAct/BioGRID) [PMID 18230642, 18624398, 31980649]; EEF1A1P5 (IntAct) [PMID 31980649]; EEF1AKMT3 (BioGRID) [PMID 33961781]; EEF2 (IntAct/BioGRID) [PMID 23602568, 31980649]; EEF2K (HPRD) [PMID 12171600]; EGFR (IntAct/BioGRID) [PMID 7535770, 23397142]; EIF4EBP1 (BioGRID/HPRD) [PMID 11777913, 20090955]; ELK1 (BIND/HPRD) [PMID 8622669, 9130707, 9155018]; ELK3 (HPRD) [PMID 11042694]; ELK4 (BIND) [PMID 9130707, 9235954]; ELP1 (HPRD) [PMID 11714725]; ELP2 (HPRD) [PMID 11714725]; ELP4 (HPRD) [PMID 11714725]; EP300 (BioGRID) [PMID 17982102, 21444723]; EPB42 (IntAct/BioGRID) [PMID 18230642, 18624398]; EPHA2 (BioGRID) [PMID 28205554].
MAPK14 interacts with EPHB2 (IntAct) [PMID 17255949]; EPS15 (BioGRID) [PMID 24269888]; ERF (IntAct/BioGRID) [PMID 26186194, 28514442, 33961781]; ESR1 (HPRD) [PMID 12138194]; ETS1 (IntAct) [PMID 22521293]; ETV1 (BioGRID) [PMID 11551945]; F2R (BioGRID) [PMID 26391660]; FASTKD5 (BioGRID) [PMID 36736316]; FBXW8 (IntAct/BioGRID) [PMID 26186194, 28514442, 33961781]; FGFR4 (BioGRID) [PMID 28205554]; FHL1 (IntAct/BioGRID) [PMID 32707033]; FKBP15 (BioGRID) [PMID 36736316]; FKBP8 (IntAct/HPRD) [PMID 16169070]; FLNA (IntAct/BioGRID/HPRD) [PMID 11390380, 20936779]; FLYWCH2 (IntAct/BioGRID) [PMID 26186194, 28514442, 33961781]; FOXC1 (BioGRID) [PMID 34709743]; FOXK1 (BioGRID) [PMID 26186194]; GADD45A (HPRD) [PMID 12748288]; GATA3 (BioGRID) [PMID 24820417]; GDF15 (IntAct/BioGRID) [PMID 18230642, 18624398]; GFER (IntAct/BioGRID) [PMID 28514442, 33961781]; GMFB (BioGRID/HPRD) [PMID 8798479]; GORASP2 (BioGRID) [PMID 11408587]; GPR156 (IntAct/BioGRID) [PMID 28514442, 33961781]; GPR75 (HPRD) [PMID 11714725].
MAPK14 interacts with GRB2 (HPRD) [PMID 8695800]; GREM2 (BioGRID) [PMID 33961781]; GSTP1 (IntAct) [PMID 16636664]; GTSF1 (IntAct/BioGRID) [PMID 28514442, 33961781]; GYS1 (BioGRID) [PMID 14680475]; H3C13 (HPRD) [PMID 11714725]; H3C14 (HPRD) [PMID 11714725]; H3C15 (HPRD) [PMID 11714725]; HBE1 (IntAct) [PMID 11238443]; HDAC1 (BioGRID) [PMID 26344197]; HDAC3 (BioGRID) [PMID 21444723]; HDGF (BioGRID) [PMID 21907836]; HIVEP1 (IntAct/BioGRID) [PMID 20936779]; HLA-A (IntAct) [PMID 34591642]; HNF4A (HPRD) [PMID 16351573]; HOXA10 (IntAct/BioGRID) [PMID 26186194, 28514442, 33961781]; HOXA3 (BioGRID) [PMID 31980649]; HOXA5 (BioGRID) [PMID 26186194]; HOXB6 (IntAct/BioGRID) [PMID 26186194, 28514442, 33961781]; HOXB9 (IntAct/BioGRID) [PMID 26186194, 28514442, 33961781]; HOXC10 (IntAct/BioGRID) [PMID 28514442, 33961781]; HOXC9 (IntAct/BioGRID) [PMID 26186194, 28514442, 33961781]; HSF4 (HPRD) [PMID 16581800]; HSP90AA1 (IntAct/BioGRID) [PMID 31980649]; HSP90AB1 (IntAct/BioGRID) [PMID 31980649].
MAPK14 interacts with HSPA1A (BioGRID) [PMID 31980649]; HSPA1B (BioGRID) [PMID 31980649]; HSPA7 (BioGRID) [PMID 31980649]; HSPA8 (IntAct/BioGRID) [PMID 31980649]; HSPB1 (BioGRID) [PMID 10908726]; HSPD1 (BioGRID) [PMID 22863883]; HTRA2 (BioGRID/HPRD) [PMID 10644717, 17906618]; IKBKB (BioGRID) [PMID 20797629]; ILKAP (BioGRID) [PMID 29371914]; IMPDH2 (IntAct/BioGRID) [PMID 31980649]; INTS6L (IntAct/BioGRID) [PMID 20936779]; IQGAP1 (IntAct/BioGRID) [PMID 23602568, 26186194, 28514442, 31980649, 33961781]; IRAK1 (BioGRID/HPRD) [PMID 10346818, 15388348]; JDP2 (HPRD) [PMID 12225289]; JUN (BIND/BioGRID) [PMID 9155018, 25483191]; JUNB (HPRD) [PMID 9889198]; KAT2A (BioGRID) [PMID 28205554]; KAT2B (BioGRID) [PMID 21444723]; KIF22 (IntAct/BioGRID) [PMID 26186194, 28514442, 33961781]; KMT2C (IntAct/BioGRID) [PMID 20936779]; KRT18 (HPRD) [PMID 11788583]; KRT8 (BioGRID/HPRD) [PMID 11788583, 25113562]; LATS2 (BioGRID) [PMID 28205554]; LCOR (IntAct/BioGRID) [PMID 28514442, 33961781]; LIMK1 (IntAct/BioGRID) [PMID 16456544].
MAPK14 interacts with LINC02872 (BioGRID) [PMID 33961781]; LIPG (IntAct/BioGRID) [PMID 28514442, 33961781]; LRRC1 (IntAct/BioGRID) [PMID 26186194, 28514442, 33961781]; MAFA (HPRD) [PMID 11416124]; MAP2K1 (HPRD) [PMID 12697810]; MAP2K3 (BIND/IntAct/BioGRID/HPRD) [PMID 7750576, 8622669, 9162092, 11279118, 17255949, 20213747 and 9 more]; MAP2K4 (BioGRID/HPRD) [PMID 7716521, 9162092, 9808624]; MAP2K6 (BIND/IntAct/BioGRID/HPRD) [PMID 8622669, 8626699, 9808624, 10347227, 11279118, 12697810 and 5 more]; MAP2K7 (BioGRID) [PMID 9207092]; MAP3K10 (BioGRID) [PMID 11278395]; MAP3K20 (BioGRID) [PMID 35831314]; MAP3K7 (HPRD) [PMID 12589052]; MAPK1 (IntAct/BioGRID/HPRD) [PMID 11157753, 12697810, 16888650, 17255949, 18586681, 21675959 and 1 more]; MAPK11 (IntAct/BioGRID) [PMID 21900206, 23602568]; MAPK3 (IntAct/BioGRID/HPRD) [PMID 11238443, 12697810, 21675959, 23397142]; MAPK8 (IntAct/BioGRID/HPRD) [PMID 15778365, 16038800, 16888650, 18586681]; MAPKAPK2 (IntAct/BioGRID/HPRD) [PMID 8846784, 10581204, 10922375, 11042204, 17255097, 17395714 and 14 more]; MAPKAPK3 (IntAct/BioGRID/HPRD) [PMID 11157753, 15331440, 23455922, 23602568, 25241761, 25852190 and 8 more]; MAPKAPK5 (IntAct/BioGRID/HPRD) [PMID 9628874, 20936779]; MAPT (BioGRID) [PMID 15632108]; MARCKSL1 (IntAct/BioGRID) [PMID 23602568]; MARS1 (HPRD) [PMID 9878398]; MAX (IntAct/BioGRID/HPRD) [PMID 7479834, 25241761]; MAZ (IntAct/BioGRID) [PMID 23602568]; MBP (BioGRID/HPRD) [PMID 10708586, 10978313, 12429732, 15728454, 17906618].
MAPK14 interacts with MDP1 (BioGRID) [PMID 28675297]; MED19 (BioGRID) [PMID 33961781]; MEF2A (BioGRID/HPRD) [PMID 9858528, 10330143]; MEF2C (IntAct/BioGRID/HPRD) [PMID 10330143, 20936779]; MEF2D (IntAct/BioGRID) [PMID 20936779, 26186194, 28514442, 33961781]; METAP1 (IntAct/BioGRID) [PMID 32707033]; METTL3 (BioGRID) [PMID 33217317]; MIDEAS (IntAct/BioGRID) [PMID 20936779, 26186194, 28514442, 33961781]; MITF (HPRD) [PMID 11792706]; MKNK1 (BIND/IntAct/BioGRID/HPRD) [PMID 9155018, 10922375, 11157753, 20936779, 23455922, 23602568 and 4 more]; MKNK2 (IntAct/BioGRID/HPRD) [PMID 10922375, 12897141, 20936779, 23602568, 25241761, 26186194 and 3 more]; MOB3B (IntAct/BioGRID) [PMID 20936779]; MRPL1 (BioGRID) [PMID 36736316]; MTCH2 (BioGRID) [PMID 36736316]; MUC12 (IntAct/BioGRID) [PMID 20936779]; MYC (BioGRID) [PMID 28205554]; MYEF2 (BioGRID) [PMID 15111488]; MYF6 (IntAct/BioGRID) [PMID 28514442, 33961781]; MYL9 (HPRD) [PMID 12391307]; MYLK3 (IntAct/BioGRID) [PMID 26186194, 28514442, 33961781]; MYO19 (IntAct/BioGRID) [PMID 26496610]; NAMPT (HPRD) [PMID 16751104]; NAPA (IntAct) [PMID 28877994]; NAPG (IntAct) [PMID 28877994]; NCF1 (BIND/HPRD) [PMID 15629715].
MAPK14 interacts with NCOA3 (IntAct/BioGRID/HPRD) [PMID 15383283, 16135815, 16456540]; NEB (IntAct/BioGRID) [PMID 23602568]; NEDD4 (BioGRID) [PMID 28674435]; NELFCD (BioGRID) [PMID 35831314]; NF2 (BioGRID) [PMID 28205554]; NFATC1 (HPRD) [PMID 15304486]; NFATC4 (IntAct/BioGRID/HPRD) [PMID 11997522, 25241761]; NFIC (BioGRID) [PMID 28205554]; NFKBIA (BioGRID) [PMID 20797629]; NGB (BioGRID) [PMID 29416029]; NKTR (IntAct/BioGRID) [PMID 20936779]; NLRP1 (BioGRID) [PMID 36315050]; NME1 (BioGRID) [PMID 22863883]; NPM1 (BioGRID) [PMID 27142525]; NR3C1 (HPRD) [PMID 16888650]; NR4A1 (IntAct/DIP) [PMID 25822914]; NRL (BioGRID) [PMID 17653056]; NTF3 (HPRD) [PMID 9973222]; NTRK3 (HPRD) [PMID 9973222]; NUP153 (IntAct/HPRD) [PMID 17255949]; OBSL1 (IntAct/BioGRID) [PMID 23455922, 23602568, 26186194, 28514442, 32707033, 33961781 and 1 more]; OXCT1 (BioGRID) [PMID 22863883]; PAK1 (BioGRID) [PMID 18586681]; PAK2 (BioGRID) [PMID 18586681]; PAK3 (BioGRID) [PMID 18586681].
MAPK14 interacts with PAK6 (IntAct/BioGRID) [PMID 21900206]; PCNA (IntAct) [PMID 26030842]; PDX1 (BioGRID) [PMID 23331010]; PHC2 (BioGRID) [PMID 21675959]; PHF8 (BioGRID) [PMID 33961781]; PHGDH (IntAct) [PMID 28877994]; PI4K2B (BioGRID) [PMID 16949365]; PIAS2 (BioGRID) [PMID 34686655]; PIWIL2 (BioGRID) [PMID 25113562]; PKN1 (IntAct/BioGRID) [PMID 12761180, 35831314]; PKP3 (IntAct/BioGRID) [PMID 31980649]; PLA2G4A (HPRD) [PMID 9468497]; PLCB2 (BioGRID) [PMID 12054652]; PLEKHA7 (IntAct) [PMID 28877994]; PLG (BioGRID) [PMID 21988832]; PML (HPRD) [PMID 15273249]; POLR2A (HPRD) [PMID 11714725]; PPARGC1A (HPRD) [PMID 11741533]; PPIL2 (IntAct/BioGRID) [PMID 26186194, 28514442, 33961781]; PPM1A (IntAct) [PMID 23560844]; PPM1G (BioGRID) [PMID 26344197]; PPP4R3A (IntAct/BioGRID) [PMID 20936779]; PRDX1 (BioGRID) [PMID 29582423]; PRKN (BioGRID) [PMID 35256949]; PRKY (IntAct) [PMID 28514442].
MAPK14 interacts with PRPF31 (IntAct/BioGRID) [PMID 31980649]; PTP4A1 (BioGRID) [PMID 28675297]; PTP4A2 (BioGRID) [PMID 28675297]; PTPA (BioGRID) [PMID 27142525]; PTPN11 (BioGRID) [PMID 22863883]; PTPN5 (BioGRID) [PMID 27432908, 28675297, 33961781]; PTPN7 (IntAct/BioGRID/HPRD) [PMID 10559944, 12413699, 25241761, 27432908, 27880917, 28675297]; PTPRC (BioGRID) [PMID 10415025]; PTPRR (IntAct/DIP/BioGRID) [PMID 10601328, 23932588, 26186194, 27432908, 27880917, 28514442 and 1 more]; QKI (BioGRID) [PMID 26186194, 28514442, 33961781]; RACK1 (IntAct/BioGRID) [PMID 32707033]; RALB (IntAct/BioGRID) [PMID 28514442, 33961781]; RALY (IntAct/BioGRID) [PMID 32707033]; RARA (BioGRID) [PMID 27142525]; RB1 (IntAct/BioGRID) [PMID 11566021, 16945434, 17380128, 20871633]; RBM43 (BioGRID) [PMID 33961781]; RBSN (HPRD) [PMID 16138080]; RECQL4 (IntAct/BioGRID) [PMID 26186194, 28514442, 29229926, 33961781]; RELA (IntAct/BioGRID) [PMID 21900206]; RET (HPRD) [PMID 16153436]; RHBDF1 (IntAct/BioGRID) [PMID 26186194, 28514442, 33961781]; RICTOR (IntAct/BioGRID) [PMID 26186194, 28514442, 33961781]; RIN3 (BioGRID) [PMID 32552912]; RNF138 (IntAct/BioGRID) [PMID 26186194, 28514442, 33961781]; ROBO1 (IntAct/BioGRID) [PMID 20936779].
MAPK14 interacts with RPL22 (IntAct/BioGRID) [PMID 18230642, 18624398]; RPL38 (IntAct/BioGRID) [PMID 31980649]; RPL41 (IntAct/BioGRID) [PMID 18230642, 18624398]; RPN1 (IntAct) [PMID 28877994]; RPRD1B (IntAct) [PMID 28877994]; RPS20 (IntAct/BioGRID) [PMID 31980649]; RPS6KA3 (BioGRID) [PMID 11157753]; RPS6KA4 (IntAct/BioGRID/HPRD) [PMID 9792677, 10922375, 23602568, 25852190, 26186194, 28514442 and 2 more]; RPS6KA5 (IntAct/BioGRID) [PMID 10922375, 11157753, 20936779, 26186194, 28514442, 33961781]; RPSA (IntAct) [PMID 28877994]; RRBP1 (IntAct) [PMID 28877994]; RRP1B (IntAct/BioGRID) [PMID 23602568]; RSPRY1 (IntAct) [PMID 28877994]; S100A9 (BioGRID) [PMID 15331440]; SAFB (IntAct) [PMID 28877994]; SCN8A (HPRD) [PMID 16014723]; SDC4 (IntAct) [PMID 28877994]; SEC13 (IntAct) [PMID 28877994]; SEC23A (IntAct) [PMID 28877994]; SEC23B (IntAct) [PMID 28877994]; SEC24C (IntAct) [PMID 28877994]; SEC61G (BioGRID) [PMID 36736316]; SEH1L (IntAct) [PMID 28877994]; SEMA7A (IntAct) [PMID 28877994]; SEPHS1 (IntAct) [PMID 28877994].
MAPK14 interacts with SEPTIN2 (IntAct) [PMID 28877994]; SEPTIN7 (IntAct) [PMID 28877994]; SERPINH1 (IntAct) [PMID 28877994]; SET (IntAct) [PMID 28877994]; SETD1A (IntAct) [PMID 28877994]; SF1 (IntAct) [PMID 28877994]; SFPQ (IntAct) [PMID 28877994]; SGF29 (IntAct) [PMID 28877994]; SGTA (IntAct) [PMID 28877994]; SH2D1A (BioGRID) [PMID 9235954]; SH3GL1 (IntAct) [PMID 28877994]; SH3KBP1 (IntAct) [PMID 28877994]; SHC1 (HPRD) [PMID 15688026]; SHKBP1 (IntAct) [PMID 28877994]; SIPA1L3 (IntAct) [PMID 28877994]; SLBP (IntAct) [PMID 28877994]; SLC12A2 (BioGRID) [PMID 14563843]; SLC9A1 (HPRD) [PMID 11604491]; SLX4IP (IntAct/BioGRID) [PMID 26186194, 28514442, 33961781]; SMAD3 (HPRD) [PMID 14512875]; SMAD7 (BioGRID/HPRD) [PMID 12589052, 17172861]; SMARCD3 (BioGRID) [PMID 22068056]; SMN1 (IntAct) [PMID 28877994]; SMN2 (IntAct) [PMID 28877994]; SMTN (IntAct) [PMID 28877994].
MAPK14 interacts with SNAPIN (IntAct/BioGRID) [PMID 18230642, 18624398]; SNRNP70 (IntAct) [PMID 28877994]; SNRPA (BioGRID) [PMID 35271311]; SNRPB (IntAct/BioGRID) [PMID 31980649]; SNRPN (IntAct/BioGRID) [PMID 31980649]; SNW1 (IntAct) [PMID 28877994]; SNX9 (IntAct) [PMID 28877994]; SORBS1 (IntAct) [PMID 28877994]; SORBS2 (IntAct) [PMID 28877994]; SP1 (BioGRID) [PMID 18419748]; SP7 (BioGRID) [PMID 32931083]; SPAG9 (BioGRID) [PMID 12391307]; SPANXN4 (BioGRID) [PMID 33961781]; SPINT1 (IntAct) [PMID 28877994]; SPTAN1 (IntAct) [PMID 28877994]; SPTBN1 (IntAct/BioGRID) [PMID 20936779, 28877994]; SQSTM1 (IntAct/BioGRID) [PMID 10708586, 18296712, 28877994]; SRC (IntAct/HPRD) [PMID 16888650, 28877994]; SRPK1 (IntAct/BioGRID) [PMID 23602568]; SRRM2 (IntAct) [PMID 28877994]; SRRT (IntAct) [PMID 28877994]; SRSF2 (BioGRID) [PMID 33961781]; SRSF5 (IntAct/BioGRID) [PMID 18230642, 18624398]; SRSF7 (IntAct/BioGRID) [PMID 31980649]; SSR1 (IntAct) [PMID 28877994].
MAPK14 interacts with STAB2 (BioGRID) [PMID 18387958]; STAT1 (HPRD) [PMID 11226159]; STAT4 (HPRD) [PMID 10961885]; STK11 (BioGRID) [PMID 28205554]; STK39 (BioGRID/HPRD) [PMID 10980603, 14563843]; STOML2 (IntAct) [PMID 28877994]; STON2 (IntAct) [PMID 28877994]; SUPT20H (IntAct/BioGRID) [PMID 16751104, 19893488, 20936779, 21988832]; TAB1 (BIND/IntAct/BioGRID/HPRD) [PMID 11847341, 12429732, 12829618, 17126905, 21900206, 25241761 and 2 more]; TAB2 (BioGRID) [PMID 26391660]; TAFA3 (IntAct/BioGRID) [PMID 28514442, 33961781]; TCEAL1 (IntAct/BioGRID) [PMID 23602568]; TCF20 (IntAct/BioGRID) [PMID 20936779]; TFCP2 (BioGRID) [PMID 15857981]; TGFBR1 (BioGRID) [PMID 18758450]; TLE5 (IntAct/BioGRID) [PMID 20936779]; TMEM63B (BioGRID) [PMID 21988832]; TOLLIP (BioGRID) [PMID 15388348]; TP53 (BioGRID) [PMID 10581258, 15642743, 17172861, 20213747, 21050851, 21675959 and 1 more]; TPX2 (IntAct/BioGRID) [PMID 26186194, 28514442, 33961781]; TRAF6 (HPRD) [PMID 10346818, 11847341]; TRAPPC1 (BioGRID) [PMID 35271311]; TRIM25 (BioGRID) [PMID 29117863]; TRIM59 (BioGRID) [PMID 36736316]; TRIM67 (BioGRID) [PMID 36215168].
MAPK14 interacts with TRMT1L (IntAct/BioGRID) [PMID 26186194, 28514442, 33961781]; TSC1 (IntAct/BioGRID) [PMID 20368287, 28205554]; TYMS (BioGRID) [PMID 22863883]; U2AF2 (BioGRID) [PMID 34709743]; UGT2B10 (BioGRID) [PMID 21988832]; ULK1 (BioGRID) [PMID 29196462]; USP11 (IntAct/BioGRID) [PMID 23602568, 32707033]; USP47 (IntAct/BioGRID) [PMID 26186194, 28514442, 33961781]; WDR1 (BioGRID) [PMID 22863883]; YWHAE (BioGRID) [PMID 26344197]; YY1AP1 (IntAct/BioGRID) [PMID 20936779, 21988832]; ZFP36L1 (IntAct/BioGRID/HPRD) [PMID 16189514, 17030608]; ZNF142 (IntAct/BioGRID) [PMID 20936779]; ZNHIT1 (IntAct/BioGRID/HPRD) [PMID 17380123, 18230642, 18624398]; ZRANB1 (BioGRID) [PMID 35944360].
MAPK14 is in a complex with AKAP13 (CORUM) [PMID 21224381]; MAP2K3 (CORUM) [PMID 21224381]; MAP3K20 (CORUM) [PMID 21224381]; PKN1 (CORUM) [PMID 21224381].